Organism: Macaca mulatta
Source: Gene Ontology annotations
Aspect: biological process
Evidence codes: IEA electronic annotation

Genes annotated directly (1):
- LRRK2 (leucine rich repeat kinase 2): involved in, IEA

Further genes annotated to more specific terms (2):
- HNF1B (HNF1 homeobox B)
- PAX2 (paired box 2)

GO term: regulation of kidney size
Any process that modulates the size of a kidney.
Identifier: GO:0035564
Parent terms: is a regulation of anatomical structure size; part of kidney morphogenesis
Child terms with annotated genes: regulation of pronephros size (1); regulation of metanephros size (1)
